Organism: Danio rerio
Source: Gene Ontology annotations
Aspect: biological process
Evidence codes: IBA biological aspect of ancestor; IEA electronic annotation; IEP expression pattern; IGI genetic interaction; IMP mutant phenotype; ISS sequence or structural similarity

Genes annotated directly (30):
- rpl27 (ribosomal protein L27): acts upstream of or within, IMP PMID:25424902
- ism1 (isthmin 1): acts upstream of or within, IMP PMID:29758043
- rps15a (ribosomal protein S15a): acts upstream of or within, IMP PMID:27909223
- cdc73 (cell division cycle 73, Paf1/RNA polymerase II complex component, homolog (S. cerevisiae)): acts upstream of or within, IGI with ZFIN:ZDB-GENO-101021-4 PMID:20603019
- mims2 (mitochondrial inner membrane structural 2): acts upstream of or within, IMP PMID:30366982
- slc25a38b (solute carrier family 25 member 38b): involved in, IMP PMID:19412178; IEA
- atp5if1a (ATP synthase inhibitory factor subunit 1a): involved in, IMP PMID:23135403; IBA
- epb41b: acts upstream of or within, IMP PMID:14608381
- alas2 (5'-aminolevulinate synthase 2): involved in, ISS
- ncoa4 (nuclear receptor coactivator 4): acts upstream of or within, IMP PMID:26436293
- flvcr1 (FLVCR choline and heme transporter 1): acts upstream of or within, IMP PMID:25795718 | involved in, IBA; IEA
- ufl1 (UFM1-specific ligase 1): involved in, ISS
- csnk2b (casein kinase 2, beta polypeptide): acts upstream of or within, IMP PMID:37022795
- hemgn (hemogen): acts upstream of or within, IMP PMID:30097520
- stat5a (signal transducer and activator of transcription 5a): acts upstream of or within, IMP PMID:17579187; IGI with jak2a PMID:19772888
- rbpms (RNA binding protein, mRNA processing factor): acts upstream of or within, IMP PMID:28017375
- rpl35 (ribosomal protein L35): acts upstream of or within, IMP PMID:24417973
- trim33 (tripartite motif containing 33): acts upstream of or within, IGI with ZFIN:ZDB-GENO-101021-4 PMID:20603019; IMP PMID:20603019
- lmo2 (LIM domain only 2 (rhombotin-like 1)): acts upstream of or within, IGI with tal1 PMID:14602685
- elavl1a (ELAV like RNA binding protein 1a): acts upstream of or within, IMP PMID:30395882
- tet2 (tet methylcytosine dioxygenase 2): acts upstream of or within, IGI with gata1a, ZFIN:ZDB-MRPHLNO-140402-10 PMID:24396069; IMP PMID:34588613
- sfxn4 (sideroflexin 4): acts upstream of or within, IMP PMID:24119684
- tal1 (T-cell acute lymphocytic leukemia 1): acts upstream of or within, IGI with lmo2 PMID:14602685 | involved in, IEP PMID:17472439
- atp5if1b (ATP synthase inhibitory factor subunit 1b): involved in, ISS; IBA
- pdcd2 (programmed cell death 2): acts upstream of or within, IMP PMID:22800338
- slc25a38a (solute carrier family 25 member 38a): involved in, IMP PMID:19412178; IEA
- abcb10 (ATP binding cassette subfamily B member 10): acts upstream of or within, IMP PMID:28808058
- arhgef12b (Rho guanine nucleotide exchange factor 12b): acts upstream of or within, IGI with ZFIN:ZDB-GENO-220829-3 PMID:31467124; IGI with ZFIN:ZDB-MRPHLNO-200915-1, ZFIN:ZDB-MRPHLNO-200915-2 PMID:31467124
- arhgef12a (Rho guanine nucleotide exchange factor 12a): acts upstream of or within, IGI with ZFIN:ZDB-GENO-220829-3 PMID:31467124; IGI with ZFIN:ZDB-MRPHLNO-200915-1, ZFIN:ZDB-MRPHLNO-200915-2 PMID:31467124
- vap (vascular associated protein): acts upstream of or within, IMP PMID:22510405

Genes annotated directly: involved in, IBA (4):
cdin1, epas1a, epoa, epob

Further genes annotated to more specific terms (49):
- ptpn9a (protein tyrosine phosphatase non-receptor type 9a)
- slc48a1b (solute carrier family 48 member 1b)
- nemp1 (nuclear envelope integral membrane protein 1)
- kmt2a (lysine methyltransferase 2A)
- kdm6bb (lysine demethylase 6B b)
- rasa3 (RAS p21 protein activator 3)
- actr2b (actin related protein 2b)
- gata2a (GATA binding protein 2a)
- sptb (spectrin, beta, erythrocytic)
- adnpb (activity dependent neuroprotector homeobox b)
- smim1 (small integral membrane protein 1)
- hbae5 (hemoglobin, alpha embryonic 5)
- hbba2 (hemoglobin, beta adult 2)
- mms22l (MMS22-like, DNA repair protein)
- clpxa (caseinolytic mitochondrial matrix peptidase chaperone subunit Xa)
- akap10 (A-kinase anchoring protein 10)
- hbba1 (hemoglobin, beta adult 1)
- hif1al (hypoxia inducible factor 1 subunit alpha, like)
- numbl (NUMB like endocytic adaptor protein)
- egln1b (egl-9 family hypoxia inducible factor 1b)
- klf1 (KLF transcription factor 1)
- phf8 (PHD finger protein 8)
- sec23b (SEC23 homolog B, coat complex II component)
- klf3 (KLF transcription factor 3)
- spi1b (Spi-1 proto-oncogene b)
- ddx41 (DEAD-box helicase 41)
- prdm12b (PR domain containing 12b)
- egln1a (egl-9 family hypoxia inducible factor 1a)
- cul4a (cullin 4A)
- hmgcs1 (3-hydroxy-3-methylglutaryl-CoA synthase 1 (soluble))
- chd7 (chromodomain helicase DNA binding protein 7)
- cdan1 (codanin 1)
- hdac9b (histone deacetylase 9b)
- dock4a (dedicator of cytokinesis 4a)
- smarca1 (SNF2 related chromatin remodeling ATPase 1)
- klf6a (KLF transcription factor 6a)
- adnp2a (ADNP homeobox 2a)
- melk (maternal embryonic leucine zipper kinase)
- ago2 (argonaute RISC catalytic component 2)
- ash2l (ash2 like, histone lysine methyltransferase complex subunit)
- adnpa (activity dependent neuroprotector homeobox a)
- dok2 (docking protein 2)
- prdm15 (PR domain containing 15)
- tp53 (tumor protein p53)
- slc40a1 (solute carrier family 40 member 1)
- si:ch1073-75o15.3 (si:ch1073-75o15.3)
- bdh2 (3-hydroxybutyrate dehydrogenase 2)
- hscb (HscB mitochondrial iron-sulfur cluster cochaperone)
- cicb (capicua transcriptional repressor b)

GO term: erythrocyte differentiation
The process in which a myeloid precursor cell acquires specializes features of an erythrocyte.
Identifier: GO:0030218
Synonyms: erythrocyte cell differentiation; erythropoiesis; RBC differentiation; red blood cell differentiation
Parent terms: is a myeloid cell differentiation; part of erythrocyte homeostasis
Child terms with annotated genes: enucleate erythrocyte differentiation (1); nucleate erythrocyte differentiation (13); erythrocyte development (39); primitive erythrocyte differentiation (15)
